# ZBTB47 (zinc finger and BTB domain containing 47)

Organism: Homo sapiens
Source: ChEA3 tissue library, other lower GI
Content: genes co-expressed with the factor in samples of this tissue

Co-expressed genes (300):
CIC, LTBP3, MAP7D1, WIZ, TEAD3, GRINA, EVI5L, CAVIN1, PIP5K1C, MYL9, GNAI2, SDC3, ATN1, INTS1, LIMS2, LAMB2, NFIX, MEGF8, DBN1, MLLT1, NCOR2, COL6A2, ATG2A, MICALL1, EMILIN1,
PLXNA1, TP53I11, PKD1, TNRC18, BCL9L, LMNA, VAT1, AEBP1, PDLIM7, CYB5R3, SEPTIN9, ADGRA2, HLX, KHSRP, DMPK, CHPF, ZNF865, CTB-50L17.10, MAN2B1, CLSTN1, MLXIP, TLE5, PACS1, LLGL1, MYO1C,
NCS1, WASF2, PLXNB2, BAG6, GRIN2D, KANK2, TPM2, ABL1, PSD, FGFR1, MEF2D, PPP1R12C, SCAF1, ALKBH5, PRRC2A, STRN4, NECTIN2, KLHL21, MGAT1, ZDHHC8, HSPG2, ACTN1, SMTN, RAB11B, SRF,
FBRS, DAB2IP, DAG1, LRP10, SLC12A4, SLC39A13, RERE, RIN3, SDF4, CDC42BPB, ZYX, NACC1, PML, HELZ2, FBLN1, MTSS2, COL6A1, HSPB7, COL5A1, BGN, PPP6R1, MGRN1, STK40, ANXA6, TLE2,
PBXIP1, ITGB5, CBX6, NCKAP5L, PKN1, CCDC92, PLEC, NOTCH3, HCFC1, ULK1, MAP4, TNS1, BTBD2, NACC2, SHISA5, RRBP1, HTRA3, FGFRL1, GRN, IRF2BPL, CACNA1H, SH3GL1, RTEL1-TNFRSF6B, MYADM, SOD3,
SETD1B, KCNH2, EHD1, DCTN1, MAP3K3, C1QL1, SPEG, CSNK1G2, KMT2B, SKI, CABIN1, NTN1, CTIF, CLPTM1, CARM1, SLC38A10, CAPZB, ACTA2, ZFAND3, RARA, PIK3R2, RAPGEF1, ADGRL1, MFAP4, ECE1,
CIZ1, DVL3, TRAF7, LOXL1, TAGLN, CD99L2, ZNF358, PLPPR2, SYMPK, SQSTM1, PRR12, EHD2, AP3D1, NOTCH1, ARHGDIA, HDAC5, FNBP1, LZTS2, MRC2, TAPBP, GRIK5, MARK4, SETD1A, TSC22D4, VASP,
LBH, TLN1, COL4A2, SCARF2, DGCR2, JPH2, RANBP3, ZNRF2P1, KDM6B, FHIP2B, PFN1, TGFB1, WBP2, SNPH, ELN, AOC3, PACS2, SEC16A, UBE2O, SBF1, GNA12, CTDSP1, NDST1, QSOX1, SZRD1,
HNRNPUL1, CDC34, BCAR1, AGRN, H1-10, DLGAP4, ZNF768, FLII, PYGB, IGFBP4, EPHB4, MCAM, MEIS3, MARCHF2, RAVER1, RUSC2, CERCAM, STK11, PIEZO1, SUPT6H, TLE3, DACT3, DAPK3, TFE3, UBE2I,
SBNO2, TMEM259, LAMA5, MIDN, DMWD, ZNF469, CALM3, ANGPTL2, CNOT12, PCNX3, SYVN1, TUBB6, POFUT2, ATF4, COL8A2, GIPC3, GIT1, FKBP10, TNS2, PTGIS, GAA, TOR4A, TRIP10, HSPB8, RNF10,
METRNL, HES4, CHERP, TOLLIP, CLIP2, RAI1, RBPMS, ARSI, TECPR2, MRTFA, CNN1, H6PD, PLD3, MAPKAPK2, PRKACA, OGFR, CRTC2, TBC1D9B, ARHGEF40, MED15, H1-0, LGALS3BP, CDIPT, LTBP4, CCDC9,
PLEKHM2, VEGFB, SLC35B2, CSRP1, IDUA, MXD4, TMEM127, FBRSL1, SPINDOC, PTBP1, CD276, LZTR1, DOCK6, ZBTB4, MYO9B, PTPN23, TCF3, HTRA1, CSF1, NUCB1, IQSEC1, SERPINH1, PPP1R18, RBM15B, TRIM8
